mmu-miR-6930-5p
Mus musculus, DIANA-TarBase v9

Targets supported by HITS-CLIP (5):
Socs1 Atxn1 Mideas Iffo2 Cops6
